necrotizing
Homo sapiens, Harmonizome dataset GeneRIF Biological Term Annotations

Set type: biological term
Association: gene-biological term associations from literature-supported statements describing functions of genes
Measurement: association by literature curation

Genes (29):
- C5AR1 (complement C5a receptor 1)
- CD14 (CD14 molecule)
- CD46 (CD46 molecule)
- CFTR (CF transmembrane conductance regulator)
- CPS1 (carbamoyl-phosphate synthase 1)
- CXCL8 (C-X-C motif chemokine ligand 8)
- DEFB4A (defensin beta 4A)
- EGF (epidermal growth factor)
- FERMT3 (FERM domain containing kindlin 3)
- FOXP3 (forkhead box P3)
- GNE (glucosamine (UDP-N-acetyl)-2-epimerase/N-acetylmannosamine kinase)
- HBEGF (heparin binding EGF like growth factor)
- HMGCR (3-hydroxy-3-methylglutaryl-CoA reductase)
- IGF2 (insulin like growth factor 2)
- IL4R (interleukin 4 receptor)
- LAMP2 (lysosome associated membrane protein 2)
- MBL2 (mannose binding lectin 2)
- MIF (macrophage migration inhibitory factor)
- MKI67 (marker of proliferation Ki-67)
- MMP3 (matrix metallopeptidase 3)
- NFKB1 (nuclear factor kappa B subunit 1)
- RAC1 (Rac family small GTPase 1)
- RHOA (ras homolog family member A)
- S100A12 (S100 calcium binding protein A12)
- SMURF1 (SMAD specific E3 ubiquitin protein ligase 1)
- THPO (thrombopoietin)
- TLR4 (toll like receptor 4)
- TNF (tumor necrosis factor)
- TP53 (tumor protein p53)
